Gene list: syn
Species: Homo sapiens
Database: Harmonizome dataset GeneRIF Biological Term Annotations
Set type: biological term
Association: gene-biological term associations from literature-supported statements describing functions of genes
Measurement: association by literature curation

Genes (12):
SYNJ2, POLI, SLC17A7, SOD2, SPP1, HGF, SYP, POLH, SYNM, POLK, SYN3, SDC1
